Organism: Mus musculus
Source: Gene Ontology annotations
Aspect: molecular function
Evidence codes: ISO sequence orthology; ISS sequence or structural similarity

Genes annotated directly (1):
- Adcy10 (adenylate cyclase 10): enables, ISS; ISO

GO term: bicarbonate binding
Binding to bicarbonate ions (CHO3-).
Identifier: GO:0071890
Synonyms: CHO3- ion binding binding; hydrogencarbonate binding
Parent terms: is a anion binding
